GO term: positive regulation of protein catabolic process
Species: Xenopus tropicalis
Database: Gene Ontology annotations
Description: Any process that activates or increases the frequency, rate or extent of the chemical reactions and pathways resulting in the breakdown of a protein by the destruction of the native, active configuration, with or without the hydrolysis of peptide bonds.
Identifier: GO:0045732
Synonyms: positive regulation of cellular protein breakdown; positive regulation of cellular protein catabolic process; positive regulation of cellular protein catabolism; positive regulation of cellular protein degradation; positive regulation of protein breakdown; positive regulation of protein catabolism
Parent terms: is a positive regulation of catabolic process; is a regulation of protein catabolic process; is a positive regulation of protein metabolic process
Regulates: positively regulates protein catabolic process
Child terms with annotated genes: positive regulation of proteasomal protein catabolic process (23); positive regulation of ubiquitin-dependent protein catabolic process (20)
Aspect: biological process
Evidence codes: IBA biological aspect of ancestor; ISS sequence or structural similarity

Genes annotated directly (1):
- foxo1 (forkhead box O1): acts upstream of or within, ISS

Genes annotated directly: involved in, IBA (4):
asb11, asb13, asb5, asb9

Further genes annotated to more specific terms (25):
fmr1, det1, socs4, cdc20, csnk1e, axin2, cdc20b, atxn3, dtl, fbxo22, klhl40, gsk3a, rnf180, ccdc22, trib2, gsk3b, LOC116406464, trib1, fbxw7, fzr1, rnft2, tmem259, clu, rnft1, pabir2
